Head Neoplasms
Homo sapiens, DisGeNET, curated associations

UMLS: C0018675
Class: Neoplastic Process

Associated genes (24):
- AREG (amphiregulin): score 0.30; CTD; 1 papers
- BCL2 (BCL2 apoptosis regulator): score 0.30; CTD; 1 papers
- BCL2L1 (BCL2 like 1): score 0.30; CTD; 1 papers
- CEBPA (CCAAT enhancer binding protein alpha): score 0.30; CTD; 1 papers
- CSF3 (colony stimulating factor 3): score 0.30; CTD; 1 papers
- DPYD (dihydropyrimidine dehydrogenase): score 0.30; CTD; 1 papers
- EGFR (epidermal growth factor receptor): score 0.30; CTD; 3 papers
- FAT1 (FAT atypical cadherin 1): score 0.30; CTD; 1 papers
- GPX1 (glutathione peroxidase 1): score 0.30; CTD; 1 papers
- GRP (gastrin releasing peptide): score 0.30; CTD; 1 papers
- MAL (mal, T cell differentiation protein (MAL blood group)): score 0.30; CTD; 1 papers
- MAPK1 (mitogen-activated protein kinase 1): score 0.30; CTD; 1 papers
- MAPK3 (mitogen-activated protein kinase 3): score 0.30; CTD; 1 papers
- RAD51 (RAD51 recombinase): score 0.30; CTD; 1 papers
- RARB (retinoic acid receptor beta): score 0.30; CTD; 1 papers
- STAT6 (signal transducer and activator of transcription 6): score 0.30; CTD; 1 papers
- TGFA (transforming growth factor alpha): score 0.30; CTD; 1 papers
- TYMS (thymidylate synthetase): score 0.30; CTD; 1 papers
- UROD (uroporphyrinogen decarboxylase): score 0.30; CTD; 1 papers
- VEGFA (vascular endothelial growth factor A): score 0.30; CTD; 1 papers
- XRCC3 (X-ray repair cross complementing 3): score 0.30; CTD; 1 papers
- BAP1 (BRCA1 associated deubiquitinase 1): score 0.30; CTD; 1 papers
- APOBEC3B (apolipoprotein B mRNA editing enzyme catalytic subunit 3B): score 0.30; CTD; 1 papers
- PRAME (PRAME nuclear receptor transcriptional regulator): score 0.30; CTD; 1 papers
